Organism: Homo sapiens
Source: miEAA, miRTarBase mature

microRNAs (11):
- hsa-miR-1324
- hsa-miR-192-5p
- hsa-miR-215-5p
- hsa-miR-324-5p
- hsa-miR-377-3p
- hsa-miR-382-5p
- hsa-miR-4422
- hsa-miR-4645-3p
- hsa-miR-545-5p
- hsa-miR-6835-3p
- hsa-miR-6856-3p

microRNA set: PARM1
